# prompt

Organism: Homo sapiens
Source: Harmonizome dataset GeneRIF Biological Term Annotations
Set type: biological term
Association: gene-biological term associations from literature-supported statements describing functions of genes
Measurement: association by literature curation

Genes (40):
- BRAF (B-Raf proto-oncogene, serine/threonine kinase)
- LIMS1 (LIM zinc finger domain containing 1)
- CABIN1 (calcineurin binding protein 1)
- CLIP3 (CAP-Gly domain containing linker protein 3)
- CLU (clusterin)
- SLC6A3 (solute carrier family 6 member 3)
- ABL1 (ABL proto-oncogene 1, non-receptor tyrosine kinase)
- LGALS3 (galectin 3)
- CDK4 (cyclin dependent kinase 4)
- MUS81 (MUS81 structure-specific endonuclease subunit)
- ILK (integrin linked kinase)
- IL6 (interleukin 6)
- MUTYH (mutY DNA glycosylase)
- F13B (coagulation factor XIII B chain)
- F13A1 (coagulation factor XIII A chain)
- CFHR3 (complement factor H related 3)
- CFHR1 (complement factor H related 1)
- IL25 (interleukin 25)
- OGG1 (8-oxoguanine DNA glycosylase)
- ABCG2 (ATP binding cassette subfamily G member 2 (JR blood group))
- NFATC1 (nuclear factor of activated T cells 1)
- EFEMP1 (EGF-like fibulin extracellular matrix protein 1)
- RBP4 (retinol binding protein 4)
- FAS (Fas cell surface death receptor)
- TP53 (tumor protein p53)
- ATM (ATM serine/threonine kinase)
- TRAF2 (TNF receptor associated factor 2)
- TREX2 (three prime repair exonuclease 2)
- BTD (biotinidase)
- STAT3 (signal transducer and activator of transcription 3)
- TAF5 (TATA-box binding protein associated factor 5)
- RAD51 (RAD51 recombinase)
- WRN (WRN RecQ like helicase)
- PRKDC (protein kinase, DNA-activated, catalytic subunit)
- IL13 (interleukin 13)
- MEFV (MEFV innate immunity regulator, pyrin)
- SP1 (Sp1 transcription factor)
- LMNA (lamin A/C)
- PTPRZ1 (protein tyrosine phosphatase receptor type Z1)
- JAK2 (Janus kinase 2)
